Jeune syndrome
Homo sapiens, GenCC gene-disease validity submissions

Identifier: MONDO:0018770

Genes (12):
- DYNC2I1 (dynein 2 intermediate chain 1): supportive (autosomal recessive, Orphanet) PMID:23910462
- TTC21B (tetratricopeptide repeat domain 21B): supportive (autosomal recessive, Orphanet) PMID:21258341 PMID:22791528
- WDR19 (WD repeat domain 19): supportive (autosomal recessive, Orphanet) PMID:22019273 PMID:22791528
- IFT140 (intraflagellar transport 140): supportive (autosomal recessive, Orphanet) PMID:22503633 PMID:23418020
- IFT80 (intraflagellar transport 80): supportive (autosomal recessive, Orphanet) PMID:17468754
- GRK2 (G protein-coupled receptor kinase 2): moderate (autosomal recessive, Ambry Genetics); moderate (autosomal recessive, PanelApp Australia) PMID:33200460
- DYNC2LI1 (dynein cytoplasmic 2 light intermediate chain 1): supportive (autosomal recessive, Orphanet) PMID:26077881
- IFT172 (intraflagellar transport 172): supportive (autosomal recessive, Orphanet) PMID:24140113
- DYNC2H1 (dynein cytoplasmic 2 heavy chain 1): supportive (autosomal recessive, Orphanet) PMID:23339108 PMID:23456818
- DYNC2I2 (dynein 2 intermediate chain 2): supportive (autosomal recessive, Orphanet) PMID:24183451
- KIAA0753 (KIAA0753): supportive (autosomal recessive, Orphanet) PMID:29138412; limited (autosomal recessive, Franklin by Genoox) PMID:31816441
- CEP120 (centrosomal protein 120): supportive (autosomal recessive, Orphanet) PMID:25361962
